Relations of Homo sapiens ST20 in curated interaction databases, through Pathway Commons

ST20 interacts with ARL2 (BioGRID) [PMID 35844135]; HNRNPH1 (BioGRID) [PMID 26760575]; RIGI (BioGRID) [PMID 32513696].